Organism: Mus musculus
Source: Alliance of Genome Resources curated wild-type expression
Aspect: anatomical structure
Further genes annotated only to more specific terms: 1183

Genes expressed here (73):
- Nedd9 (neural precursor cell expressed, developmentally down-regulated gene 9): (TS28, RNA in situ) PMID:18282814
- Kdm1a (lysine (K)-specific demethylase 1A): (TS25, RNA in situ); (TS24, RNA in situ); 3 more
- Itga4 (integrin alpha 4): (TS25, RNA in situ)
- Bmi1 (Bmi1 proto-oncogene, polycomb ring finger): (TS25, RNA in situ)
- Tjp2 (tight junction protein 2): (TS27, RNA in situ)
- Snai2 (snail family zinc finger 2): (TS25, RNA in situ)
- Mif (macrophage migration inhibitory factor (glycosylation-inhibiting factor)): (TS25, RNA in situ)
- Aldh1a2 (aldehyde dehydrogenase family 1, subfamily A2): (TS28, RNA in situ) PMID:11744377
- Ddr2 (discoidin domain receptor family, member 2): (TS25, RNA in situ)
- Fzd7 (frizzled class receptor 7): (TS25, RNA in situ)
- Wif1 (Wnt inhibitory factor 1): (TS28, RNA in situ); (TS27, RNA in situ); 1 more
- Dnmt1 (DNA methyltransferase 1): (TS28, RNA in situ); (TS24, RNA in situ); 3 more
- Wt1 (WT1 transcription factor): (TS25, RNA in situ)
- Mbd2 (methyl-CpG binding domain protein 2): (TS24, RNA in situ); (TS26, RNA in situ); 1 more
- Itga3 (integrin alpha 3): (TS25, RNA in situ)
- Pelo (pelota mRNA surveillance and ribosome rescue factor): (TS25, RNA in situ)
- Ilf3 (interleukin enhancer binding factor 3): (TS25, RNA in situ)
- Nkx3-1 (NK3 homeobox 1): (TS26, RNA in situ); (TS27, RNA in situ); 2 more
- Tmprss2 (transmembrane protease, serine 2): (TS25, RNA in situ)
- Pdgfrb (platelet derived growth factor receptor, beta polypeptide): (TS25, RNA in situ)
- Gata2 (GATA binding protein 2): (TS25, RNA in situ)
- Rac1 (Rac family small GTPase 1): (TS25, RNA in situ)
- Snai1 (snail family zinc finger 1): (TS25, RNA in situ)
- Wnt16 (WNT family member 16): (TS28, RNA in situ)
- Krt7 (keratin 7): (TS25, RNA in situ)
- Zeb2 (zinc finger E-box binding homeobox 2): (TS25, RNA in situ)
- Kremen1 (kringle containing transmembrane protein 1): (TS25, RNA in situ)
- Cd24a (CD24a antigen): (TS25, RNA in situ); (TS28, RNA in situ)
- Snai3 (snail family zinc finger 3): (TS25, RNA in situ)
- Frzb (frizzled-related protein): (TS25, RNA in situ)
- Wnt2b (wingless-type MMTV integration siteWNT): (TS28, RNA in situ)
- Aldh1a1 (aldehyde dehydrogenase family 1, subfamily A1): (TS28, RNA in situ) PMID:11744377
- Wnt3a (WNT family member 3A): (TS25, RNA in situ)
- Acta2 (actin alpha 2, smooth muscle, aorta): (TS25, RNA in situ)
- Wnt10b (WNT family member 10B): (TS28, RNA in situ); (TS26, RNA in situ); 2 more
- Wnt2 (WNT family member 2): (TS25, RNA in situ); (TS28, RNA in situ)
- Eaf2 (ELL associated factor 2): (TS25, RNA in situ)
- Actg2 (actin, gamma 2, smooth muscle, enteric): (TS25, RNA in situ)
- Ror1 (receptor tyrosine kinase-like orphan receptor 1): (TS25, RNA in situ)
- Twist2 (twist basic helix-loop-helix transcription factor 2): (TS24, RNA in situ); (TS25, RNA in situ)
- Elf3 (E74-like factor 3): (TS25, RNA in situ)
- Wnt10a (WNT family member 10A): (TS25, RNA in situ); (TS28, RNA in situ)
- Krt14 (keratin 14): (TS25, RNA in situ)
- Foxf1 (forkhead box F1): (TS25, RNA in situ)
- Cdh1 (cadherin 1): (TS25, RNA in situ); (TS28, RNA in situ)
- Rspo3 (R-spondin 3): (TS28, RNA in situ)
- Ptk2 (PTK2 protein tyrosine kinase 2): (TS25, RNA in situ)
- Rspo1 (R-spondin 1): (TS28, RNA in situ)
- Bmp2 (bone morphogenetic protein 2): (TS25, RNA in situ)
- Wnt6 (WNT family member 6): (TS28, RNA in situ); (TS25, RNA in situ)
- Ror2 (receptor tyrosine kinase-like orphan receptor 2): (TS25, RNA in situ)
- Lrp5 (low density lipoprotein receptor-related protein 5): (TS25, RNA in situ); (TS28, RNA in situ)
- Dnmt3b (DNA methyltransferase 3B): (TS26, RNA in situ); (TS28, RNA in situ); 1 more
- Dnmt3a (DNA methyltransferase 3A): (TS24, RNA in situ); (TS27, RNA in situ); 3 more
- Srd5a2 (steroid 5 alpha-reductase 2): (TS25, RNA in situ); (TS28, RNA in situ)
- Cd44 (CD44 antigen): (TS25, RNA in situ)
- Grhl2 (grainyhead like transcription factor 2): (TS25, RNA in situ)
- Rspo4 (R-spondin 4): (TS25, RNA in situ); (TS28, RNA in situ)
- Fgf9 (fibroblast growth factor 9): (TS25, RNA in situ)
- Wnt4 (WNT family member 4): (TS25, RNA in situ); (TS28, RNA in situ)
- Lef1 (lymphoid enhancer binding factor 1): (TS28, RNA in situ); (TS25, RNA in situ)
- Edar (ectodysplasin-A receptor): (TS25, RNA in situ); (TS26, RNA in situ)
- Krt20 (keratin 20): (TS25, RNA in situ)
- Wdr77 (WD repeat domain 77): (TS25, RNA in situ)
- Wnt9a (WNT family member 9A): (TS28, RNA in situ); (TS25, RNA in situ)
- Wnt5a (WNT family member 5A): (TS25, RNA in situ)
- Axin2 (axin 2): (TS28, RNA in situ); (TS25, RNA in situ)
- Baz2a (bromodomain adjacent to zinc finger domain, 2A): (TS25, RNA in situ)
- Wnt5b (WNT family member 5B): (TS28, RNA in situ); (TS25, RNA in situ)
- Wnt7b (WNT family member 7B): (TS28, RNA in situ); (TS25, RNA in situ)
- Rnf187 (ring finger protein 187): (TS25, RNA in situ)
- Etv1 (ets variant 1): (TS25, RNA in situ)
- Itga6 (integrin alpha 6): (TS25, RNA in situ)

Structure: male accessory gland
Identifier: EMAPA:19285
Parent terms: is a gland; is a male reproductive gland or organ; is a reproductive system gland; part of male reproductive system
Child terms with annotated genes: seminal vesicle (492); bulbourethral gland of male (14); prostate gland (1153); ampullary gland (12); prostate bud (157)
